# VZ in septal region

Organism: Homo sapiens
Source: Harmonizome dataset Allen Brain Atlas Prenatal Human Brain Tissue Gene Expression Profiles
Set type: tissue
Association: gene-tissue associations by differential expression of gene across tissues
Measurement: gene expression by microarray

High expression (1642):
LRRC23, MARCHF10, CTSH, FAM74A4, FAM74A1, ERICH6, WDR73, LCA5L, FXYD3, E2F7, WDR93, DYNC2I1, CFAP299, SPATA33, PTGER4P2-CDK2AP2P2, NAXE, PSENEN, LRTOMT, RMDN3, DNAH2, CFAP161, CBY1, MLLT1, DNAAF6, OR7G1,
GPR50-AS1, SPAG6, ZMYND12, GLB1L, IFT70A, ACCSL, SPEF1, FBXO36, RSPH10B, CDKN1A, DNAH9, RAB36, SNTA1, CIMAP3, LRRC43, SPATA18, ASB14, LZTFL1, CFAP263, NEK11, TCTN2, SLC51B, SMIM19, DNAI1, PRDX5,
VCF2, NHLRC4, CFAP96, MEIG1, SPATA6L, CLXN, SPEF2, MAK, IFT38, CFAP251, CDK2AP2, AGBL4, CFAP221, CFAP74, TTC29, DAD1, UBXN10, TEKT4P2, CIMAP1C, ATG9B, FOXJ1, CHST5, NPHP1, RPL32P3, LRRC74B,
CFAP100, CD82, SLC60A2, DNAAF11, SAXO4, RBKS, CCNA1, CFAP90, EFHC1, CFAP47, EFCAB6, DRC3, SPATA17, CEP19, USP51, DNAH11, DALRD3, RIIAD1, CFAP69, COMT, MKS1, ZBBX, ZNF473CR, STOML3, TPPP3,
TTLL5, MEST, SMKR1, KIF9, TEX26, C7orf57, FBXO15, DNAAF10, SPAG8, CABCOCO1, UBE3D, LOC728673, CFAP119, SFTPD, CFAP300, RGS22, SUGT1P4-STRA6LP-CCDC180, WDR38, SLC25A35, ULK4, CAPS2, ANKMY1, SPAG17, AGTRAP, MDH1B,
RABL2B, CYP4F11, ATP13A4, DRC9, DNAAF3, SPAG1, B9D2, ITGAE, MRAP, DNALI1, ABAT, C6orf52, ANXA1, CATSPERD, CFAP77, CIB1, CFAP91, PTRH1, SAXO2, CFAP52, ZDHHC1, EEF1AKMT1, DPY19L2P2, IFT80, RSPH3,
PLAAT3, PKIG, PPIL6, RABL2A, KATNAL2, CACNG6, CCDC39, CCNO, CDADC1, SAXO1, ABCB6, ZC2HC1C, TMEM231, TMEM107, ENO4, TMEM17, TCTN1, DYDC1, CC2D2A, NUAK2, ODF2, NEK10, DUSP18, DNPH1, CCDC81,
FDXR, BCO2, WDR54, DNAH6, MORN5, CHDH, SCCPDH, TMEM165, C11orf97, DNAI4, MMRN1, IHH, MOK, RIBC1, DNAJC25, DNAAF8, FRMPD2, NME9, PLEKHA7, TAS1R1, BBS5, DCDC2, CACNG1, FBXW9, BBOF1,
CATIP, HSD17B14, CAPS, CFAP184, ARMC3, IFT43, IFT172, CFAP276, SPA17, DNAH1, FZD5, TMEM254, ZSCAN5A, ASXL2, ZMYND10, CCDC74A, SPACA9, FAM47E, DRC1, KLHDC9, CCDC74B, TMEM138, DPCD, OSCP1, RSPH9,
RPGRIP1L, AK8, KCNRG, NEK6, CFAP70, MAGEB2, CLBA1, NME5, PIPOX, LRP2BP, GLT8D1, RILPL2, C11orf16, CIMIP6, PSPH, LRRC18, NWD1, EFCAB12, NUP62CL, TEKT1, SLC47A2, ZNF295-AS1, CIMIP5, BBS9, ARMC2,
USP29, IL5RA, B9D1, XPNPEP3, INSL5, SFT2D2, IFT46, CEP41, CFAP206, ANKRD54, ROPN1L, TEKT2, PLPP5, EFHC2, FBXL13, ANKRD42, RSPH14, ENTPD7, STOX1, C19orf18, IFT22, CCDC181, CEP126, AK7, CFAP43,
UNC119B, LCA5, DYNLRB2, GRSF1, STXBP4, TMEM248, MORN2, DRC2, LRGUK, DNAH5, IQCK, POLR1C, MMP19, COG7, CIBAR2, SRI, RPE65, IFT25, PPP1R42, GP9, ZNF805, DYDC2, DERL3, DNAI3, EFCAB11,
ENKD1, RSPH4A, DNAH12, TMEM230, RHPN2, FAM167A-AS1, DAG1, SMPD2, CIMIP2C, RPN1, TTLL9, SLC39A12, MYCBP, DRC10, DYNC2H1, DRC7, TTC8, CETN2, SPATA4, PTGR2, PIERCE1, CEBPB, CCDC146, TMEM232, AMPD3,
MYCBPAP, IFT27, MYO3A, STK36, LIAT1, RHPN2P1, RIBC2, AMFR, PROM1, GSTA3, ODAD4, H2AC19, CFAP144, PACRG, LINC00310, CIMIP1, PRR18, GET1, C10orf105, GPR135, IFT56, EPHX2, CASC2, HYDIN, IQUB,
EEF2KMT, TGFB2, HSPBP1, C22orf23, TST, NEU4, BBS1, PLAAT2, TUBB4B, HOATZ, EFNA1, STK33, CFAP53, WDR19, RPGR, TTC12, ROPN1B, SLC41A1, ODAD2, SLC38A3, COLCA1, DNAAF4, TEKT4, GAS2L2, FAM227B,
HSP90B1, PTCH1, MORN1, LRRC71, LRRC46, CEACAM22P, CIMIP2B, CAT, WDR35, AKR7A2, BAG2, PIH1D2, MYB, ABHD1, CCDC13, SPATS1, CDO1, SLC38A6, C6orf118, LRRC34, DNAI7, CFAP210, SYNE1, BBS4, DYNLT2B,
CETN1, LOC100287869, CAPSL, SIL1, LRRIQ1, RSPH1, NBR2, AKR7L, CARINH, TMED1, FYCO1, TM9SF1, PAQR8, CALML6, OGFOD2, MTMR11, CENPBD2P, CFAP157, DAW1, TRAF3IP2-AS1, ABCD4, ZNF20, TTC21A, CFAP418, KIF6,
DNAI2, TMBIM6, FAM86B1, SPAG16, TMEM67, HAPLN1, SNX3, RFX3, CFAP126, ARMH1, LRP11, DZIP3, CD9, SPMIP6, HRCT1, TDRD1, URB1-DT, AGBL2, PRCP, APH1B, ENKUR, CFAP92, GOLPH3L, C22orf15, SNX31,
TPTE, IQCH, AK1, ODAD3, DCDC1, BTBD16, UNC93B1, SNHG10, DNAAF19, CFAP73, DDO, CNPY4, SNTN, IFT74, AGR3, TMEM190, FAM229B, CFAP65, MAP3K19, VANGL1, TMEM220, KHDC1, DYNLT5, FAM161A, TRIM55,
FOLR3, CERKL, AHCYL2, DNAAF1, WDR90, CCDC170, MORN3, ABCC2, UBAC2-AS1, IRAK1BP1, MYLK3, GLIS3, ZDHHC11, MCC, CDC42EP4, DDR1, WFDC3, NFATC1, SRY, DLEC1, MYO1E, OR2H1, CFAP58, TAF1B, BBS12,
ST6GALNAC2, FAM216B, ERLN, LMLN, IDNK, CFAP44, STON2, WWOX, CFAP107, FAM76A, TCTN3, CIMIP2A, GCLM, ERICH2, TMEM9, PRNP, SYTL3, ZNF735, VPS35, TOGARAM2, KLHDC8B, NOG, TSNAXIP1, FOLR1, CD81,
TSPAN31, DPP7, LOC388849, CFAP410, THNSL2, DEFB124, AQP6, DDX54, MLC1, SLFN13, CCDC78, TOB1, TMEM42, PYCR3, TRIOBP, C2orf72, SPATA24, PON2, CENPS, C10orf53, TPTE2P3, GRAMD2A, HIPK1, CCDC190, ALG1,
ZNF474, PRR5L, SULT1C4, FUZ, MLF1, SCGB2A1, BTD, SHBG, SIRAL2, BTN3A2, CFAP95, CCT6B, ARHGAP4, SYCP1, LOC339803, STK38L, C10orf67, FAM182B, HSPB8, NIM1K, CHST7, FAM182A, HKDC1, AKAP14, MIPEP,
AKAP3, CCDC40, IFT57, CLDND2, ABITRAM, WDR49, DLAT, AGBL1, IRAG1-AS1, AIFM2, DRC11, MICAL3, TSGA10, CCDC191, FXYD1, NKAPP1, C1orf141, MNS1, AKR7A3, TMEM218, CANX, ELMOD2, CPNE2, SERPINB6, PTPRC,
MAP3K8, GGCX, NEBL-AS1, CDK7, NLRX1, ALDH7A1, HEPACAM, STEAP1B, C5orf15, SALL2, DRC12, MRNIP, COPRS, YBEY, MED11, TGM3, MPDZ, KIF19, PLTP, FAM53C, C9orf50, CHURC1, FAM86B3P, DRC8, PYGL,
CFAP141, ASCC1, FHAD1, CCDC89, CLDN10, AMT, CHKA, VSIG10L, SOX6, CYP11A1, STMND1, ITGA4, PIGO, ANO1, TPST2, DDB1, GSTA5, SPATA42, CYSTM1, JHY, HSPA4L, AGPAT5, ARAP1, GK, ARL13B,
TRAM1, LY6G5C, GSTA2, GRAMD2B, C8orf48, ARHGEF26, CCDC178, DNAJB13, SPACA5, KDM3A, PHTF1, PTPRQ, CFAP298, SEM1, PRR29, SPG11, FLACC1, SELENOH, ORAI3, DZIP1L, UNC93B5, IFT88, MAB21L4, CRB1, IFT70B,
NUDT7, CALML4, METRN, DEUP1, GALC, BANK1, GRAMD1C, DENND2B, OCLN, UBAP1L, ZNFX1, MARVELD2, FZD3, TTLL13, CHST9, TRAF3, CCDC138, CFAP45, LOC100289361, ABHD17C, ZNF396, CMTM6, ANKFN1, LRRC9, CHST6,
IFI27L1, FAM86JP, LRRC10B, DSG2, NCBP1, NEK4, PDLIM5, LINC01233, UQCC5, MAFIP, MAPK4, GPM6B, NSUN7, TMEM179B, HES5, C2orf81, DYNC2I2, TEX9, TM7SF3, KCTD17, C1orf56, FAM181A, CCDC102A, CCDC30, LOC100128164,
RP2, ZPBP, PPP1R3G, MASP1, ILDR1, DPEP1, CYP39A1, TTC7A, RIOX2, SPHK1, FGF14-AS2, FANK1, PPP2R5A, METTL4, SOD3, CFAP61, PBXIP1, ZNF214, COLQ, PSAT1, ADAMTS12, TNFRSF11B, ECT2L, DNAL1, RBMXL2,
DNAH7, BBIP1, TMEM129, HEXA, KLC3, SMUG1, LOC646626, PCM1, METTL27, GINM1, ARMC9, B3GNT9, ATP1A2, BTN2A2, C8orf76, ADAMTS16, TYW2, PLAAT4, CBR1, CYP27A1, PLXNB1, CDC14B, SGCE, CRLS1, F3,
POMT2, GDPD2, LOC400684, EFHB, ARHGEF10, SLC4A8, TTLL4, PITPNC1, PDIA4, OR8B2, TP53AIP1, SNAPC1, ENOSF1, IFT81, SFRP2, ZNF788P, ITLN2, CIMAP1B, SPATA7, ITGB5, SPON1, AKR7A2P1, PRPSAP1, CLHC1, ALG14,
SLIT2, TBX22, SPARCL1, EIF3J-DT, MZB1, SAMD15, FOLH1, TSPAN6, LITAF, FAM174A, RETSAT, CD99, EVI5, GEMIN6, ALDH3A2, TNRC6B, OR7E24, UBL3, GLIPR1L2, SPATA22, TP53TG1, FAM81B, ABCA5, MRPL57, INTS6L,
PTPMT1, TRAM2, CCDC157, TTC38, P2RX6P, VPS25, PTPN21, SERPINB1, C1orf87, IGFBP7, KLHL34, CMTM5, PASK, WDR31, CLU, SEC61A1, BMP6, ZFP36L2, M1AP, SCARNA17, HACL1, ITM2C, SRD5A2, CNPY2, GIGYF1,
ADAM32, SMC5, ADORA2B, PMVK, TMEM35B, TRIM17, SOX1, SIRPA, CYP4B1, ECM2, SDHAF3, DNAAF5, PHEX, ACAD11, NAGA, SYNM, RHPN1-AS1, ALDH9A1, CHST3, CARD17P, CSPG5, SLC7A11, HEMK2, KDM3B, ACY1,
TYW1, FAM117A, PDE6B, CTAGE9, DPY19L2, RSPO1, TSPAN3, SLIRP-OT1, ALMS1, PLPP3, MINDY4, LCTL, LENEP, ZNF599, RBM43, GON7, SLC6A10PB, HEATR5A, SLC27A6, PLEKHG1, SLC2A10, TEKT3, CYP4V2, LINC00942, IL17RB,
PARS2, IQGAP2, STGC3, TREX1, DRAM2, SPRTN, TXNDC12, VMA21, RIDA, ZC3H12B, OR5B17, FAM228B, TMT1A, ACTN1, TYSND1, DNAJA1, SPART, RNF141, PCGF5, ANGPTL6, LRPAP1, KCNU1, FUBP3, ISCA2, IHO1,
TMEM47, RNF130, RARRES2, LINC00937, TSPAN19, GPRC5B, YIF1A, CD36, ARSL, CTAGE4, WWC3, KRTAP3-3, MLIP, SUMF2, PIAS3, HSPE1, AGPAT2, PEX11G, AGPAT3, EFCAB7, CTSLP6, GLUD1, ANKEF1, FCER2, RASEF,
B3GNT5, PTPRZ1, CCDC8, SCN4B, TRAF3IP2, DZIP1, GSDMD, FAM221B, FGFR1, GADD45B, POU2AF3, PTCD3, PDLIM3, RFX2, GSTK1, CRISPLD1, SULT1B1, TMX2, SCARA3, LMO2, TMEM237, SLC25A43, ZFP36L1, ROPN1, FCGR3B,
HSBP1, DYRK3, IQCC, LRRC70, CRELD2, SLC12A7, EEIG1, SEPTIN7, CXorf58, TPRA1, EXPH5, RAB42, CETN4P, SERF2, CSRP1, TSPAN33, MYO5C, LYPD1, POFUT2, DIO3, ADAM17, RTP4, ARAP2, CDS1, TMEM14B,
RBBP4, TIGD4, TMEM80, RPAP3, SPATA6, CRLF1, LOC100288860, HDDC3, SFRP4, SLC6A8, FGF19, DHRS4, GJA1, ITGB7, AFG1L, APBB2, ZNRF3, MPL, CNTRL, TMEM184A, FMO4, C8orf44, TMEM187, TMEM116, ACCS,
NKAIN4, DIO3OS, IFIT2, SLPI, HSD17B8, BMP7, PURB, FLJ45079, ERLIN2, MUC20, HDAC4, ITPKB, GNAT1, RBM23, OR5C1, HNRNPF, PLN, CRB2, TMPRSS5, C20orf96, TMEM63A, FBXW10, DDAH1, USP40, PIGV,
LMNA, TSACC, PDCD4, DENND6B, HSPE1P7, ABCC6, NME6, TIMMDC1, FUCA2, CLEC3B, VAX1, INTU, ALPL, SLC16A5, FSIP1, MAGEC2, KLF9, EFNA4, PTTG1IP, FZD6, TMEM50B, PLCH1, EFEMP1, PLA2G5, BTC,
ANGPT1, SSC4D, GMPR, BDH2, KCNQ1DN, PIM2, NBAS, SLC25A48, C1orf94, TIMP3, NUDT9P1, ATRAID, SGMS2, ZNHIT2, ELL3, RHOBTB1, PIK3C2A, ACSS1, CHID1, ZNF790, SFTA3, SORBS1, ERBB2, SLC35D2, DHX40,
CTSL, TEX261, RPP38, RNF32, PLPP1, TTC23L, PEX11A, RANBP3L, SLC35A2, CHCHD5, TTC22, GPR39, ZDHHC4, CARD16, LAG3, CTNS, H2AC7, RHBDD3, RBPMS2, CCDC110, CTAGE11P, KIAA0753, HDHD5-AS1, DTNA, BMPR1B,
TNC, TYMP, EMP2, LINC02875, LPAR4, DHRS4-AS1, DLGAP1-AS2, GALM, HSDL2, MTTP, ARSJ, MAT1A, TTYH1, MAP2K6, CTSL3P, PSMD10, ADGRV1, IL36RN, C19orf44, RBM38, DHRS7B, TMEM234, CERS1, ANKK1, ABRAXAS1,
KY, CEP135, YAP1, MAVS, FYB2, CCDC66, DNAJC16, PYCR2, RLN1, C1R, MANF, ORMDL2, POLI, LRP10, LINC00661, OSMR, TRIL, CFAP20, TMBIM4, RBM46, RAMP1, VARS2, LOC149351, RFX4, P2RY1,
CEP112, A2ML1, SLCO1C1, MSI2, RPP38-DT, CCDC121, SOX9, EGLN3, MAP7D3, CLN5, BIN3, PRXL2C, DGLUCY, ACR, NOTCH2, LRRIQ4, BBS2, CPQ, GATAD1, MAPKAPK3, ATP1A1-AS1, PARD6B, ZDBF2, ERICH3, GGT2P,
GPR137B, ACADVL, PPIC, GK3, C2CD3, RNF13, GAS2L1, EFCC1, MCFD2, RHOJ, UNC5CL, GSTA1, PACRGL, ACSBG1, ACBD7, B3GLCT, SLFN11, LFNG, C12orf75, MRE11, PARD3B, SLC18B1, CCDC160, RAB9BP1, CLYBL,
WEE2-AS1, CD58, FOXN3-AS1, TCP10L3, LOC440895, RSAD2, FAM86C1P, EPCIP-AS1, KLF4, SPICE1, SLC49A4, NTRK2, LOC727930, EXOC5, GSX2, TM9SF4, ACOX2, TMEM170A, IFTAP, NEBL, NCSTN, ABHD4, SLC34A2, IFT122, KRT86,
RGN, ITGA7, MTMR10, KATNAL1, ZNF24, LOC341378, IFI27L2, PI16, SCHIP1, PSKH1, PRDX4, TMEM164, ECRG4, MLEC, RTP1, BBOX1, NPHP4, CPSF2, DNAJC22, MCEMP1, PEX2, WFIKKN2, IGKV1D-8, TBL1X, LRAT,
CEP128, CEP83, C8orf34, DHRS4L1, HERPUD2, TBC1D2B, FAM107A, TBL1Y, FOLH1B, TMED10P1, RUVBL2, GGTLC2, RNF43, PRPS1, LOC728024, ARHGAP31, SEPTIN7P9, CCDC159, PLIN3, ATR, CALCOCO2, SYT12, WDR5B, TMEM217, SUCLG2,
PDCD6, CAST, CCDC167, ZNF205-AS1, SDF2L1, TNFRSF19, DICER1-AS1, GLUD2, LOC728613, GABRG1, KIF13B, ATXN3, OPN5, LMBRD1, LOC100129478, TRPC6, SYT10, ALG5, DUSP14, VEPH1, ITGA2, ALMS1P1, FNDC11, CTNNA3, CCHCR1,
ANXA2P3, FBP2, SPPL2B, KATNA1, ACP6, BTN3A3, ANKRD26, VASN, RBBP8NL, C12orf42, DNAJB1, CHIC2, PLEKHG4B, IL10RB, ST6GALNAC3, ERMARD, PBLD, CCDC88B, SLC1A3, SLC71A1, TYW3, CASP9, NUDT12, IFT20, WDR27,
NDUFB3, CRIP1, SIX3, SLC2A12, ZNF577, CDYL, ELAC1, ANKRD37, YBX3, BMS1P2, ITGB4, CDC14A, CDH19, PALS1, IFIT1, GGTLC1, SLC31A1, POFUT3, OSBPL1A, PGAM2, SIRT3, LAX1, RASSF9, GCNT4, VPS37B,
GATD1, ABHD15, PCNX4, MXRA8, SOX9-AS1, OMA1, PMP22, FGGY, RECQL5, PCOTH, EFCAB14, HINT2, DYNC2LI1, CCDC24, METTL25B, ADH4, GPR108, SYS1, IFT140, PRDM5, GLO1, SDE2, KRT10-AS1, SPAM1, PARP12,
SUMF1, JPT2, MSRB2, ADGRE5, DRC4, CCDC148, LYN, GRXCR2, VN1R5, ICAM1, PROK2, ANKHD1-EIF4EBP3, SSPN, IARS2, HES1, NOTCH2NLA, TCP11L2, HTRA1, CD2AP, GPC6, FREM1, IL6ST, ANXA2, C9orf72, DPM3,
PCCA, KIF13A, HHAT, SEC14L1, CDX4, PLOD2, MID1IP1, PABIR3, GNA12, DDIT4, CCDC134, INCA1, TC2N, TFPI, CD59, KIF27, MOB1B, TOR3A, FSTL1, P4HTM, VSIG10, RFTN2, RNF213, P2RX6, TMEM238,
CEP162, GPANK1, GRAMD4, CAPN2, CDK6, IRF1, GOLM2, ADHFE1, ALG13, S1PR3, GOLGB1, GPX7, CFAP36, EFHD2, RNF149, COL9A1, TMEM219, PIBF1, ITM2B, GNG11, NMNAT1, SFT2D1, TBATA, ANAPC16, PNPT1,
TSTD3P, SUGT1P3, SNCAIP, PRDM16-DT, SOX2, SLC30A2, DNAJC10, B3GALT5-AS1, INTS8, GHRH, ENPP3, TRIM5, GGT1, HDC, PAXIP1-AS2, PRSS55, SLC35A3, STPG4, FFAR4, LAMB2, NXF2, KANSL1-AS1, TMEM150A, COA5, SDF4,
NMI, SPPL2A, DERL2, ITK, SERPINI2, TXNRD3, HMGCL, KIAA1671, GPR143, GPR162, MYPN, CLDN19, COPS8, PDGFRB, TMED7, WWC2, VAMP3, SLC44A2, CASP8, FGF2, DPAGT1, REEP3, MUSK, NFKBIZ, SP5,
RPP25L, ARHGAP5, ANKRD13C-DT, PSAP, MANBAL, GUCY2F, TOGARAM1, NUBPL, RBBP7, LOC100287049, DUSP13B, CCN1, PLEKHB1, RNFT1, UFC1, IGSF5, IVD, ZSCAN18, FAT1, CTSZ, GLDC, MERTK, TEDAR, DPY19L4, FLNB,
GABRD, DIS3L, CEP95, LRRC63, CDNF, GGACT, MGST1, RGCC, OR10A4, SLC2A7, RLN2, LINC-PINT, RUFY1, ANKRD45, DLK1, CCDC47, ZNF511, RUNX2, CLDND1, CTBS, PRAP1, ZNF544, COL8A1, NECAP2, GLTP,
COX11, AGBL3, PPP4R1, SLC71A2, NKX6-2, OR2T1, AMMECR1, MDFIC, PIGN, ID4, PNPLA4, SCAMP4, LOC100294362, FAM53A, SPRY1, POPDC1, MSMB, IL23A, LRRC45, MFRP, PPBPP1, LOC729222, QKI, ARL5A, LAMP2,
TMEM147, FBLN1, LHPP, ABCA1, HORMAD2, C1GALT1, MEIS3P1, OR7E156P, GTF2IRD2P1, PIR, STX2, TOB2, PRODH, MTF1, ACADSB, DRAM1, ZNF572, PRRX1, HSD17B6, MAP9, FAM90A12, POC1B, MED29, FAXDC2, SLC15A2,
CD109, P2RY2, TLR3, TMCO1, SMO, STPG1, CCDC34, CYBA, C8orf58, CERS2, AXDND1, KDSR, GEM, ELOVL2, ACSS3, HADHB, ATP8B2
